interleukin-23 receptor binding
Canis lupus familiaris, Gene Ontology annotations

Binding to an interleukin-23 receptor.

Identifier: GO:0045519
Parent terms: is a cytokine receptor binding
Aspect: molecular function
Evidence codes: IEA electronic annotation

Genes annotated directly (2):
- IL12B (interleukin 12B): contributes to, IEA
- IL23A (interleukin 23 subunit alpha): contributes to, IEA
